Organism: Homo sapiens
Source: Harmonizome dataset Pathway Commons Protein-Protein Interactions
Set type: interacting protein
Association: protein-protein associations from low-throughput or high-throughput protein-protein interaction data
Measurement: association by data aggregation

Genes (6):
- APOA1 (apolipoprotein A1)
- APOF (apolipoprotein F)
- ARPC3 (actin related protein 2/3 complex subunit 3)
- EWSR1 (EWS RNA binding protein 1)
- LPL (lipoprotein lipase)
- PRKACG (protein kinase cAMP-activated catalytic subunit gamma)

Set: CETP
cholesteryl ester transfer protein, plasma. The protein encoded by this gene is found in plasma, where it is involved in the transfer of cholesteryl ester from high density lipoprotein (HDL) to other lipoproteins. Defects in this gene are a cause of hyperalphalipoproteinemia 1 (HALP1). Two transcript variants encoding different isoforms have been found for this gene. [provided by RefSeq, Oct 2013] (NCBI Entrez Gene Database, 1071)
Link: http://www.ncbi.nlm.nih.gov/gene/1071
